Organism: Homo sapiens
Source: Enrichr library Rummagene transcription factors
Set type: gene sets mined from supplementary tables of open-access papers
Resource: https://rummagene.com/

Genes (33):
- AK4 (adenylate kinase 4)
- AK4P3 (adenylate kinase 4 pseudogene 3)
- AK5 (adenylate kinase 5)
- ALG14 (ALG14 UDP-N-acetylglucosaminyltransferase subunit)
- ANKRD13C (ankyrin repeat domain 13C)
- BRDT (bromodomain testis associated)
- CACHD1 (cache domain containing 1)
- CDC14A (cell division cycle 14A)
- CEPT1 (choline/ethanolamine phosphotransferase 1)
- DENND2C (DENN domain containing 2C)
- DNAI4 (dynein axonemal intermediate chain 4)
- DNAJC6 (DnaJ heat shock protein family (Hsp40) member C6)
- DYNLT5 (dynein light chain Tctex-type family member 5)
- EEIG2 (EEIG family member 2)
- FGGY (FGGY carbohydrate kinase domain containing)
- FNBP1L (formin binding protein 1 like)
- GLIS1 (GLIS family zinc finger 1)
- HFM1 (helicase for meiosis 1)
- KCND3 (potassium voltage-gated channel subfamily D member 3)
- LHX8 (LIM homeobox 8)
- LRRC8D (leucine rich repeat containing 8 VRAC subunit D)
- MAGI3 (membrane associated guanylate kinase, WW and PDZ domain containing 3)
- MSH4 (mutS homolog 4)
- NDC1 (NDC1 transmembrane nucleoporin)
- PTBP2 (polypyrimidine tract binding protein 2)
- RPF1 (ribosome production factor 1 homolog)
- SLC25A24 (solute carrier family 25 member 24)
- SLC44A5 (solute carrier family 44 member 5)
- ST6GALNAC3 (ST6 N-acetylgalactosaminide alpha-2,6-sialyltransferase 3)
- SYT6 (synaptotagmin 6)
- TYW3 (tRNA-yW synthesizing protein 3 homolog)
- UBE2U (ubiquitin conjugating enzyme E2 U)
- VAV3 (vav guanine nucleotide exchange factor 3)

Gene list: PMC9691628-41598 2022 24642 MOESM1 ESM.pdf-167-GLIS1 GLIS1
Study: PMC9691628
